Organism: Homo sapiens
Source: miEAA, miRTarBase mature

microRNAs (25):
- hsa-miR-1303
- hsa-miR-193b-5p
- hsa-miR-197-3p
- hsa-miR-2053
- hsa-miR-218-5p
- hsa-miR-24-3p
- hsa-miR-3190-3p
- hsa-miR-3202
- hsa-miR-34a-3p
- hsa-miR-3680-3p
- hsa-miR-411-5p
- hsa-miR-4282
- hsa-miR-450b-5p
- hsa-miR-4533
- hsa-miR-4716-5p
- hsa-miR-483-5p
- hsa-miR-507
- hsa-miR-548c-3p
- hsa-miR-557
- hsa-miR-569
- hsa-miR-636
- hsa-miR-653-5p
- hsa-miR-6832-5p
- hsa-miR-891a-5p
- hsa-miR-93-5p

microRNA set: ZNF813
